Organism: Rattus norvegicus
Source: Rat Genome Database disease ontology annotations
Evidence codes: ISO sequence orthology

Genes annotated directly (1):
- Braf (B-Raf proto-oncogene, serine/threonine kinase): ISO from OMIM; ISO from ClinVar PMID:11313766

Disease: Noonan syndrome 7
A Noonan syndrome that has material basis in heterozygous mutation in the BRAF gene.
Identifier: DOID:0060585
Synonyms: NS7
Parent terms: is a autosomal dominant disease; is a Noonan syndrome
